Organism: Xenopus tropicalis
Source: Xenbase phenotype annotations

Genes whose perturbation gives this phenotype (1):
- ctnnd1 (catenin delta 1): CRISPR PMID:32196547

Phenotype: abnormal cement gland
Abnormality of cement gland.
Identifier: XPO:0100444
Synonyms: abnormality of cement gland
